microRNA set: dopamine neurotransmitter receptor activity, coupled via Gi/Go (GO:0001591)
Species: Mus musculus
Database: miEAA, GO Annotations indirect mature

microRNAs (3):
- mmu-let-7d-5p
- mmu-miR-124-3p
- mmu-miR-324-3p
